Phenotype: increased protein level during cellular response to sulfur starvation
Species: Schizosaccharomyces pombe
Database: PomBase single-locus phenotype annotations
Description: A cell phenotype observed in the vegetative growth phase of the life cycle in which the amount of protein measured in a cell during a cellular response to sulfur starvation is higher than normal. Total protein or a specific protein may be affected.
Identifier: FYPO:0008427
Parent terms: is a increased protein level during vegetative growth

Genes whose perturbation gives this phenotype (11):
- atg14 (protein Atg14): atg14delta (deletion, Western blot assay) PMID:40395999
- atg17 (autophagy-associated protein kinase activator Atg17): atg17delta (deletion, Western blot assay) PMID:40395999
- fal1 (ATP-dependent RNA helicase): fal1delta (deletion, Western blot assay) PMID:40395999
- atg5 (autophagy-associated protein Atg5): atg5delta (deletion, Western blot assay) PMID:40395999
- atg11 (autophagy associated protein kinase regulator Atg11): atg11delta (deletion, Western blot assay) PMID:40395999
- SPOM_SPCC417.09C (transcription factor): sdr1delta (deletion, Western blot assay) PMID:40395999
- atg1803 (WD repeat-containing protein Atg1803): atg1803delta (deletion, Western blot assay) PMID:40395999
- atg9 (autophagy-associated protein Atg9): atg9delta (deletion, Western blot assay) PMID:40395999
- atg7 (activating enzyme Atg7p): atg7delta (deletion, Western blot assay) PMID:40395999
- atg13 (autophagy-associated protein kinase regulatory subunit Atg13): atg13delta (deletion, Western blot assay) PMID:40395999
- atg101 (protein Atg101): atg101delta (deletion, Western blot assay) PMID:40395999
